regulation of calcium ion transport into cytosol
Sus scrofa, Gene Ontology annotations

Any process that modulates the rate of the directed movement of calcium ions into the cytosol of a cell. The cytosol is that part of the cytoplasm that does not contain membranous or particulate subcellular components.

Identifier: GO:0010522
Parent terms: is a regulation of cellular localization; is a regulation of biological quality; is a regulation of calcium ion transmembrane transport
Regulates: regulates calcium ion transport into cytosol
Child terms with annotated genes: negative regulation of calcium ion transport into cytosol (1); positive regulation of calcium ion transport into cytosol (4)
Aspect: biological process
Evidence codes: IEA electronic annotation

Genes annotated directly (1):
- PML (PML nuclear body scaffold): involved in, IEA

Further genes annotated to more specific terms (5):
TRPC3 P2RX4 P2RX7 PLA2G1B EPO
